Cell type: Plasmacytoid dendritic cell(pDC), Skin, Primary cutaneous B cell lymphoma
Species: Homo sapiens
Database: CellMarker 2.0
Cell Ontology: CL:0000784
Papers: Oncolytic virotherapy-mediated anti-tumor response: a single-cell perspective. Cancer cell 2021 (PMID 33482123)
Tissue: Skin
Condition: Primary cutaneous B cell lymphoma

Marker genes (2):
- CLEC4C (C-type lectin domain family 4 member C): experiment (PMID 33482123)
- LILRA4 (leukocyte immunoglobulin like receptor A4): experiment (PMID 33482123)
